Organism: Drosophila melanogaster
Source: Gene Ontology annotations
Aspect: biological process
Evidence codes: IBA biological aspect of ancestor; IEA electronic annotation; IMP mutant phenotype

Genes annotated directly (3):
- bif (bifocal): involved in, IEA; IBA
- CG30389 (uncharacterized protein): involved in, IEA; IBA
- TrpA1 (Transient receptor potential cation channel A1): involved in, IMP PMID:21068723

GO term: neuronal signal transduction
The process in which an activated neuronal cell receptor conveys information down a signaling pathway, resulting in a change in the function or state of a cell. This process may be intracellular or intercellular.
Identifier: GO:0023041
Parent terms: is a signal transduction
